Gene set: MP_ABNORMAL_RENAL_URINARY_SYSTEM_MORPHOLOGY
Species: Mus musculus
Database: MSigDB 2026.2.Mm, Mammalian Phenotype Ontology
Description: any structural anomaly of any of the organs or tissues responsible for fluid volume regulation, regulating electrolytes, maintaining acid-base homeostasis, and elimination of water and water soluble waste products in an organism
Exact source: MP:0000516

Members (1517):
1700034E13Rik, 1700067K01Rik, 2210408I21Rik, 2510009E07Rik, 2610008E11Rik, 4933425B07Rik, 4933434E20Rik, 6430548M08Rik, a, AA467197, AA986860, Aadac, Aadacl4, Aass, AB124611, Abca1, Abca5, Abca7, Abcc2, Abcc6, Abhd11, Abhd17c, Abi2, Acbd3, Acd,
Ace, Acot3, Acot4, Acp2, Acss2, Actg2, Actl7b, Actn4, Acvr2b, Adamts1, Adamts18, Adamts3, Adamts6, Adamtsl3, Adar, Adarb2, Add2, Adgb, Adipoq, Adm, Adm2, Adnp2, Adrb2, Afdn, Aff4,
Aga, Ager, Agl, Agpat2, Agt, Agtr1a, Agtr2, Agxt, Ahr, Akap11, Akr1b1, Alad, Aldh1a2, Aldoc, Alg6, Alkbh1, Alkbh8, Alms1, Alox5, Ambn, Amer1, Ampd2, Amtn, Ank1, Ank3,
Ankrd26, Anks6, Ano1, Anp32b, Anxa1, Aopep, Ap3b1, Ap3d1, Ap4e1, Apbb1ip, Apc, Apcdd1, Apcs, Apela, Aplnr, Apoe, Aprt, Aqp11, Aqp2, Aqp6, Ar, Arb2a, Arfip2, Arhgap1, Arhgap28,
Arhgap35, Arhgdia, Arhgef16, Arhgef17, Arid1b, Arid5b, Arih1, Arih2, Arl3, Arrdc4, Arsg, Arsk, Asah1, Asb4, Asb7, Ash1l, Asic2, Asl, Atad2b, Atf2, Atl3, Atmin, Atp12a, Atp2a2, Atp5f1b,
Atp6ap2, Atp6v0a4, Atp6v0d1, Atp7a, Atp7b, Atp8b1, AU021092, Avpr2, Awat2, Axin1, B3galt2, B4galt1, B9d1, B9d2, Babam1, Bag6, Baz2a, Bbs10, Bbs2, Bbs4, Bcam, Bcar3, Bcat2, Bckdk, Bcl2,
Bcl2l11, Bcr, Bcs1l, Bdkrb2, Bdp1, Bex3, Bhlhe40, Bicc1, Bicdl2, Bloc1s5, Bmal1, Bmerb1, Bmp10, Bmp4, Bmp5, Bmp7, Bmper, Bmpr2, Braf, Brat1, Brd2, Brd4, Brd9, Brinp3, Bscl2,
Bsg, Bsnd, Bst2, Btbd1, Btbd7, Btf3, Btg1, C1galt1, C1qa, C1ql2, C1qtnf1, C1qtnf12, C2cd3, C2cd4c, C3, C3ar1, C4b, Caap1, Cab39l, Cacna1c, Cacna1g, Cacna2d1, Cacna2d2, Cacnb2, Calcb,
Calcoco1, Cald1, Cand1, Car2, Carmil3, Cartpt, Caskin1, Caskin2, Casp2, Casp8, Casr, Cav1, Cavin1, Cbs, Cbx1, Cc2d2a, Ccdc102a, Ccdc198, Ccdc39, Ccdc88b, Cck, Cckar, Ccn3, Ccnb1, Ccni,
Ccno, Ccp110, Ccr1, Ccr2, Cct8l1, Cd151, Cd1d1, Cd200r4, Cd209b, Cd2ap, Cd36, Cd55, Cd63, Cd72, Cdc42, Cdca7l, Cdh11, Cdh3, Cdh4, Cdh6, Cdk10, Cdk12, Cdk13, Cdkn1a, Cdkn1b,
Cdkn1c, Cdkn2c, Cebpb, Cep290, Cep55, Cep85l, Cers1, Ces1d, Cfb, Cfd, Cfh, Cfi, Chd2, Chd5, Chd7, Chfr, Chmp2b, Chordc1, Chrm3, Chrna2, Chrna3, Chrnb4, Chrnd, Chst11, Chst14,
Chst2, Chsy1, Chsy3, Chtop, Cilk1, Cimap1d, Cir1, Cited2, Clca2, Clcn2, Clcn5, Clcn7, Clcnkb, Cldn17, Cldn2, Cldn4, Cldn7, Clec2h, Clec4n, Clic5, Clmp, Cln3, Cln8, Clnk, Clrn1,
Clstn3, Clu, Cmpk1, Cnga3, Cnot3, Cnot6l, Cnot7, Cnr2, Cntrl, Coa6, Cobll1, Col10a1, Col17a1, Col18a1, Col27a1, Col4a1, Col4a3, Col4a4, Col4a5, Col6a3, Colec11, Colec12, Comt, Cops7a, Coq8a,
Coq9, Coro1a, Coro2b, Cox20, Cpa3, Cpb2, Cplane1, Cr1l, Crb3, Crim1, Crlf2, Crmp1, Crocc2, Crx, Ctbs, Cthrc1, Ctnnbip1, Ctps1, Cts3, Cul9, Cuta, Cwc22, Cx3cr1, Cxadr, Cxcl14,
Cxcl17, Cxcr2, Cxcr4, Cyfip2, Cygb, Cyp11b1, Cyp19a1, Cyp24a1, Cyp26a1, Cyp27a1, Cys1, Cysltr1, Cysltr2, Dach2, Dact1, Dact3, Dapk1, Dbndd2, Dcaf15, Dchs1, Dcn, Dctn5, Ddb1, Ddi2, Ddr1,
Ddx24, Ddx6, Dedd, Dennd2c, Dgat2l6, Dguok, Dhcr7, Dhx8, Dio1, Dip2c, Dis3l, Dis3l2, Disc1, Disp3, Dkc1, Dlg1, Dlg5, Dmp1, Dmtf1, Dnah11, Dnah5, Dnah6, Dnai2, Dnai3, Dnajc15,
Dnal1, Dnase1, Dnm2, Dnmbp, Dock1, Dock11, Dpf2, Dpy19l1, Dqx1, Drgx, Dspp, Dtx1, Duox2, Dusp22, Dusp8, Dvl3, Dym, Dync1li1, Dync2h1, Dync2i1, Dzip1l, E2f2, E2f6, Ebf1, Ebf2,
Ebna1bp2, Ecscr, Eda, Edc3, Eef1d, Efemp1, Efna5, Efnb2, Egfr, Eif3m, Eif4enif1, Elfn2, Elmod1, Elp1, Emcn, Emsy, Emx2, Eng, Enkd1, Enpp1, Entpd1, Entr1, Epb41, Epb41l4a, Epha3,
Epha6, Ephb1, Ephb2, Ephb4, Eppin, Erap1, Ercc1, Erf, Erlin1, Ermp1, Esr1, Esr2, Esrp1, Esrrg, Etv4, Etv5, Etv6, Evi2b, Exosc3, Extl3, Eya1, Ezh2, F10, F2rl1, Fa2h,
Fabp2, Fads1, Fads2, Fah, Faim2, Fam120c, Fam20a, Fam20c, Fam210b, Fam32a, Fam72a, Fan1, Fancd2, Fas, Fasl, Fat1, Fat4, Fbln1, Fbln7, Fbn1, Fbn2, Fbxo25, Fbxo41, Fbxo5, Fbxw10,
Fbxw15, Fcgr2b, Fcrla, Fdx2, Fen1, Fer, Ffar3, Fgd5, Fgf10, Fgf13, Fgf14, Fgf20, Fgf23, Fgf7, Fgfr2, Fgfrl1, Fgl2, Fhip1b, Fkbp4, Fkbp5, Flacc1, Flcn, Flii, Flt3, Fmn1,
Fmo3, Fmo5, Fndc3b, Folr1, Fosb, Foxc1, Foxc2, Foxd1, Foxd2, Foxi1, Foxo4, Foxp3, Foxr1, Fras1, Frem1, Frem2, Fryl, Fsd2, Fstl1, Fuca1, Fut4, Fzd4, G0s2, G2e3, G6pc1,
Gabarapl2, Gadd45a, Gadd45b, Gak, Galc, Galk2, Galnt11, Galnt13, Galnt3, Gapvd1, Garem1, Garin1a, Garin1b, Gars1, Gas2l2, Gas6, Gata2, Gata3, Gata5, Gbx1, Gcdh, Gcgr, Gcnt2, Gdf10, Gdf11,
Gdf15, Gdnf, Gen1, Gfra1, Ggh, Gh, Ghr, Gja8, Gkn1, Gla, Glb1, Glce, Gldc, Gli3, Glis2, Glis3, Gls2, Glyr1, Gm5544, Gnas, Gnb1l, Gne, Gng13, Gnpda1, Gnptab,
Gnptg, Gnrh1, Gnrhr, Golm1, Golt1b, Got2, Gp2, Gpa33, Gpbar1, Gpc2, Gpc3, Gpld1, Gpr155, Gpr39, Gpr4, Gprc5a, Gpsm1, Gpx7, Gramd2a, Greb1l, Grem1, Grhpr, Grik3, Grip1, Grk5,
Grk6, Grm1, Grm6, Grn, Gsr, Gstk1, Gstz1, Gt(ROSA)26Sor, Gulo, Gusb, H13, H1f0, H2-Q10, H2bc4, H3f3b, H4c16, Haao, Havcr2, Hcar1, Hcar2, Hcls1, Hddc3, Hdgfl3, Hells, Helq,
Hexb, Hexd, Hgsnat, Hhipl1, Hibch, Hif1an, Hipk2, Hivep3, Hjv, Hk1, Hmbox1, Hmga2, Hmox1, Hmx2, Hnf4g, Hnrnpa1, Hoxa13, Hoxa4, Hoxc10, Hoxd13, Hp, Hprt1, Hps1, Hpse2, Hpx,
Hr, Hras, Hrh1, Hs2st1, Hs3st5, Hsd11b2, Hsd17b2, Hsd17b3, Hsd17b4, Hspa4l, Hspa5, Htr3a, Hyal2, Ica1, Id2, Id3, Ido1, Ids, Ifih1, Ifng, Ift140, Ift172, Ift88, Igf2, Igf2bp1,
Igf2r, Igfbp2, Ighmbp2, Iglon5, Iigp1c, Ikzf3, Ikzf4, Il12rb2, Il17a, Il17rc, Il1r1, Il21r, Il36rn, Il9, Il9r, Ilk, Impa2, Ing4, Inhba, Inpp5e, Ins2, Insig1, Intu, Invs, Ipo7,
Ireb2, Irf3, Ism1, Itch, Itga1, Itga3, Itga8, Itgb3, Itgb4, Itsn2, Jade2, Jade3, Jak1, Jmjd6, Kat8, Katnal1, Katnal2, Kcnh6, Kcnj1, Kcnj10, Kcnma1, Kcnn4, Kcnq1ot1, Kcnt1, Kcnt2,
Kcp, Kctd1, Kctd13, Kctd3, Kdm1a, Kdm3a, Khsrp, Kif13a, Kif26b, Kirrel1, Kiss1r, Kit, Kl, Klf1, Klf3, Klhl3, Klhl5, Klhl6, Klk12, Klk8, Klrb1, Kmt2a, Kpna2, Kras, Krt2,
Krt33b, Krt34, Krt72, Krtap17-1, Krtap9-5, Kynu, Lactb, Lama5, Lamb2, Lamc1, Lamc2, Lamp1, Lancl2, Larp1, Lat, Lbr, Lcat, Lcmt1, Lcn2, Ldb3, Lefty1, Lep, Lepr, Letm1, Lgi3,
Lgmn, Lgr4, Lhcgr, Lhx1, Lifr, Lig4, Lime1, Limk2, Lin7c, Lipa, Lipe, Lmln, Lmna, Lmod1, Lmod3, Lmtk2, Lmx1b, Loricrin, Lox, Lpar6, Lpo, Lrig3, Lrp2, Lrp4, Lrp6,
Lrrc55, Lrrc8a, Lrrk2, Lrrtm2, Ltbp1, Ltbp3, Luc7l, Lyn, Lyst, Lztr1, Lzts2, Mab21l1, Macroh2a2, Maf, Mafb, Magi2, Man2a1, Man2b1, Man2c1, Manba, Map3k9, Map4k5, Mapk7, Mapkbp1, Mapt,
Marchf3, Mark2, Marveld2, Marveld3, Mas1, Maz, Mbd6, Mc3r, Mcoln1, Mdk, Mdm2, Megf8, Mei4, Meis1, Meis3, Mep1a, Mep1b, Met, Mettl26, Mettl6, Mex3b, Mfsd8, Mgat2, Mgat5, Mgat5b,
Mgp, Mgrn1, Mgst2, Mical2, Mid1, Mid1ip1, Mink1, Mir192, Mir204, Mir210, Mitf, Mks1, Mllt3, Mmachc, Mmp14, Mmp17, Mmp2, Mmut, Mocos, Mocs2, Mogat1, Morc2a, Mplkip, Mpv17, Mpzl3,
Mrgprb2, Mrpl12, Msh3, Msi2, Msrb1, Mstn, Msto1, Mta2, Mtss1, Mtus1, Mxi1, Mybphl, Mycn, Myh11, Myh8, Myh9, Myl9, Myo1e, Myo1g, Myo6, Myo9a, Myocd, Myom3, Myoz1, Naa10,
Naa38, Nacc1, Naglu, Nalcn, Nav1, Nav2, Ncf1, Ncf2, Nckap1l, Ncoa2, Ndfip2, Ndrg3, Ndst1, Ndufb9, Nedd4l, Neil1, Nek1, Nek2, Nek8, Nek9, Nelfa, Nell1, Neu1, Neurl4, Nexmif,
Nf1, Nf2, Nfat5, Nfe2l2, Nfia, Nhlh2, Nhsl2, Nkapd1, Nme2, Nmnat2, Nmt1, Nog, Nol3, Nono, Nos1, Nos1ap, Nos3, Notch2, Notch3, Notum, Npas2, Npat, Nphp1, Nphp3, Nphs1,
Nphs2, Npnt, Nr1h3, Nr3c2, Nrde2, Nt5c2, Nt5e, Nucb1, Nucks1, Obp2b, Oca2, Ociad1, Odad2, Odf2l, Odf4, Olah, Or1e21, Or9g4, Orm2, Osr1, Otc, Ovol1, Padi4, Papolb, Paqr5,
Parp4, Parva, Pax2, Pbrm1, Pbx1, Pcca, Pccb, Pcdhb13, Pcnt, Pcsk2, Pcsk5, Pdcd1, Pdcd4, Pdcd6ip, Pde1a, Pdgfb, Pdgfc, Pdgfd, Pdgfra, Pdgfrb, Pdik1l, Pdk2, Pdpk1, Pds5a, Pdss2,
Pdzk1ip1, Pdzph1, Pebp1, Pecam1, Per2, Pex1, Pex13, Pex5, Pfkfb2, Pgap3, Pgbd1, Pgbd5, Pgm3, Phactr1, Phip, Phkg1, Phrf1, Pi16, Pierce1, Piezo1, Pigm, Pign, Pigv, Pik3c2a, Pikfyve,
Pja2, Pkd1, Pkd2, Pkdcc, Pkhd1, Pkn1, Pla2g15, Pla2g4a, Pla2g6, Plcb1, Plcg2, Pld4, Plekha5, Plekha8, Plekhf2, Plekhg5, Plekhm1, Plg, Pllp, Plod3, Plppr5, Plscr4, Plvap, Plxnb1, Plxnb2,
Plxnc1, Plxnd1, Pmch, Pmm2, Pnkp, Podxl, Podxl2, Pof1b, Polb, Polg2, Polr1b, Polr3a, Polr3d, Pomk, Por, Porcn, Pou2af2, Pou3f3, Ppargc1a, Ppfibp2, Ppia, Ppil1, Ppl, Ppm1n, Ppp3cb,
Ppp4r2, Ppp4r3b, Ppt1, Ppt2, Pramel1, Pramel12, Prdm4, Prdx6, Prep, Prickle1, Prkab1, Prkag2, Prkcd, Prkdc, Proser2, Prss48, Psap, Pskh1, Psma8, Psmb11, Psme1, Psph, Pstpip1, Ptcd2, Ptch1,
Ptch2, Ptgis, Ptgs1, Ptgs2, Ptk6, Ptk7, Ptp4a1, Ptpn14, Ptpn22, Ptprc, Ptpro, Pttg1, Pycr2, Pygo2, Qrich1, Rab29, Rab32, Rab39b, Rab8a, Rabgap1, Rac1, Rad54l2, Rala, Rasal1, Rasgrp1,
Rassf5, Rbbp4, Rbl1, Rbm10, Rbm7, Rbmx, Rc3h1, Rdh1, Rdh10, Relb, Ren1, Rere, Ret, Rfk, Rgl1, Rgs2, Rhcg, Rhobtb3, Rhpn1, Ripk3, Rit1, Rnase11, Rnaset2b, Rnd2, Rnd3,
Rnf10, Rnf121, Rnf128, Rnf14, Rnf223, Rnft1, Ro60, Robo1, Robo2, Ror1, Rpe, Rpgrip1l, Rpl12, Rpl22, Rprml, Rps9, Rras2, Rrm2b, Rspo1, Rspo2, Rtl5, Rtn3, Rtn4rl2, Rttn, Rxfp2,
Ryk, S100a3, Sacs, Sall1, Sall4, Sbf1, Sc5d, Scarb2, Scarf1, Scgb1a1, Sclt1, Scn9a, Scnn1b, Sctr, Scyl1, Sdc4, Sdccag8, Sdhb, Serpina5, Serpinc1, Serpine1, Serping1, Sestd1, Setd5, Sfmbt2,
Sgpl1, Sgsh, Sgta, Sh3pxd2a, Shh, Shisal1, Siglec1, Siglech, Sik1, Sik3, Sinhcaf, Sirpd, Sirt1, Sirt5, Six1, Six2, Skic3, Skp2, Slc12a1, Slc12a3, Slc12a5, Slc14a2, Slc17a8, Slc19a1, Slc19a3,
Slc25a15, Slc25a20, Slc26a1, Slc26a6, Slc26a9, Slc29a3, Slc2a10, Slc2a9, Slc30a2, Slc30a4, Slc31a2, Slc34a1, Slc36a1, Slc37a4, Slc38a2, Slc3a1, Slc40a1, Slc41a3, Slc47a1, Slc4a1, Slc4a4, Slc4a5, Slc7a7, Slc7a9, Slc9a1,
Slc9b1, Slit2, Slit3, Slitrk5, Smad3, Smg1, Smg9, Smpd4, Snd1, Socs1, Son, Sowaha, Sox14, Sox21, Sp8, Spata46, Sphk1, Spin4, Spink13, Spns3, Spp1, Spred2, Spred3, Sprr2f, Spry1,
Spta1, Sptan1, Sptb, Sptbn1, Spz1, Sra1, Ssbp2, Ssr1, Sstr2, Ssu2, Stag1, Stat4, Stat6, Stim1, Stk10, Stk24, Stk26, Stk36, Stox1, Stx11, Stxbp5, Suco, Sugct, Sugp1, Sulf2,
Syce2, Syk, Taar3, Tagap1, Tal1, Tanc1, Tank, Tbc1d32, Tbc1d7, Tbx18, Tbx6, Tceal1, Tceal3, Tceanc2, Tcf21, Tcf25, Tcf7l2, Tcirg1, Tdrp, Tenm4, Tent2, Tent5c, Tet2, Tfap2b, Tfcp2l1,
Tgds, Tgfb1, Tgfb2, Tgfbr2, Tgfbr3, Tgm3, Thbd, Thbs1, Thbs2, Thoc1, Thoc2, Thop1, Tie1, Timm13, Timp2, Timp3, Timp4, Tiparp, Tk1, Tkt, Tle4, Tlr4, Tlr7, Tlr8, Tmed10,
Tmem115, Tmem125, Tmem132a, Tmem145, Tmem150b, Tmem160, Tmem163, Tmem174, Tmem216, Tmem218, Tmem248, Tmem263, Tmem273, Tmem60, Tmem67, Tmem74, Tmem8b, Tnfaip2, Tnfaip8l1, Tnfrsf11b, Tnfrsf13b, Tnfsf8, Tnip1, Tns1, Tns2,
Tom1l2, Top2a, Top3b, Tph2, Traf3ip2, Traf6, Trak1, Trappc1, Trappc9, Trex1, Trh, Trim13, Trim58, Trim61, Trim9, Trmt1, Trp53, Trp53bp2, Trp53inp2, Trp63, Trps1, Trpv1, Trpv5, Tsc1, Tsc2,
Tsc22d1, Tsg101, Tshz3, Tspan32, Ttbk2, Ttc1, Ttc21b, Ttc7, Ttc8, Tulp3, Tulp4, Tusc2, Twsg1, Txndc15, Tyr, Uaca, Ubtf, Ucp2, Uggt1, Ulk3, Umod, Unc93b1, Unk, Uox, Upf3b,
Upk1a, Upk2, Upk3a, Uqcrh, Uros, Vamp4, Vamp5, Vamp8, Vav2, Vav3, Vegfa, Vhl, Vnn3, Vps33a, Vrk3, Vstm2a, Vstm5, Wars1, Was, Wbp11, Wdfy3, Wdhd1, Wdpcp, Wdr11, Wdr35,
Wdr62, Whamm, Whrn, Wipf1, Wipi1, Wls, Wnt11, Wnt2b, Wnt4, Wnt5a, Wnt9b, Wt1, Wtip, Wwtr1, Xdh, Xrcc5, Xylt2, Ybx3, Ypel2, Zbed4, Zbed6, Zbtb14, Zc3h8, Zdhhc13, Zdhhc5,
Zfand6, Zfp148, Zfp236, Zfp281, Zfp354a, Zfp36, Zfp366, Zfp36l2, Zfp469, Zfp503, Zfp521, Zfp950, Zfyve26, Zmpste24, Zmym2, Zng1, Zzef1
